Organism: Homo sapiens
Source: miEAA, GO Annotations indirect mature

microRNAs (91):
- hsa-let-7a-5p
- hsa-miR-374b-5p
- hsa-miR-93-5p
- hsa-miR-4478
- hsa-miR-4668-5p
- hsa-miR-512-3p
- hsa-miR-520a-3p
- hsa-miR-6768-3p
- hsa-miR-4500
- hsa-miR-130b-3p
- hsa-miR-944
- hsa-miR-18b-3p
- hsa-miR-520e-3p
- hsa-let-7b-5p
- hsa-miR-665
- hsa-miR-106b-5p
- hsa-miR-3929
- hsa-miR-3613-3p
- hsa-miR-302e
- hsa-miR-4650-3p
- hsa-miR-4703-3p
- hsa-let-7e-5p
- hsa-miR-26b-5p
- hsa-let-7c-5p
- hsa-miR-302c-3p
- hsa-miR-3171
- hsa-miR-590-3p
- hsa-miR-215-5p
- hsa-miR-3177-5p
- hsa-miR-520c-3p
- hsa-let-7d-5p
- hsa-miR-219b-3p
- hsa-miR-494-3p
- hsa-miR-10a-5p
- hsa-miR-520d-3p
- hsa-miR-3714
- hsa-miR-17-5p
- hsa-miR-5197-3p
- hsa-miR-302a-3p
- hsa-miR-16-5p
- hsa-miR-4711-3p
- hsa-miR-6088
- hsa-miR-519d-3p
- hsa-miR-143-3p
- hsa-miR-372-3p
- hsa-miR-7852-3p
- hsa-miR-98-5p
- hsa-miR-34a-5p
- hsa-miR-874-3p
- hsa-miR-484
- hsa-miR-520b-3p
- hsa-miR-519a-3p
- hsa-miR-4770
- hsa-miR-5010-3p
- hsa-miR-3927-3p
- hsa-miR-4280
- hsa-miR-4725-5p
- hsa-miR-20b-5p
- hsa-miR-122b-5p
- hsa-miR-6831-5p
- hsa-miR-4708-5p
- hsa-miR-4519
- hsa-miR-202-3p
- hsa-miR-6821-5p
- hsa-miR-519c-3p
- hsa-let-7f-5p
- hsa-miR-342-3p
- hsa-miR-7162-3p
- hsa-miR-24-3p
- hsa-miR-3686
- hsa-miR-6884-5p
- hsa-miR-548an
- hsa-miR-7160-5p
- hsa-miR-302d-3p
- hsa-miR-373-3p
- hsa-miR-4458
- hsa-miR-142-3p
- hsa-miR-101-5p
- hsa-miR-485-5p
- hsa-miR-192-5p
- hsa-let-7i-5p
- hsa-miR-302b-3p
- hsa-miR-10b-5p
- hsa-miR-3157-3p
- hsa-miR-592
- hsa-miR-519b-3p
- hsa-miR-4691-3p
- hsa-miR-20a-5p
- hsa-miR-4484
- hsa-let-7g-5p
- hsa-miR-95-5p

microRNA set: nucleoside monophosphate kinase activity (GO:0050145)
